# protein phosphatase type 1 complex

Organism: Xenopus laevis
Source: Gene Ontology annotations
Aspect: cellular component
Evidence codes: IEA electronic annotation; ISS sequence or structural similarity

A protein complex that possesses magnesium-dependent protein serine/threonine phosphatase (AMD phosphatase) activity, and consists of a catalytic subunit and one or more regulatory subunits that dictates the phosphatase's substrate specificity, function, and activity.

Genes annotated directly (2):
- ppp1r3b.L (protein phosphatase 1 regulatory subunit 3B L homeolog): part of, IEA
- shoc2.S (SHOC2 leucine-rich repeat scaffold protein S homeolog): part of, ISS

Further genes annotated to more specific terms (6):
ppp1cb.L, ppp1r10.S, tox4.L, tox4.S, wdr82.L, wdr82.S

Identifier: GO:0000164
Parent terms: is a protein serine/threonine phosphatase complex; part of cytoplasm
Child terms with annotated genes: PTW/PP1 phosphatase complex (6)
